Organism: Saccharomyces cerevisiae S288C
Source: Saccharomyces Genome Database phenotype annotations

Genes whose perturbation gives this phenotype (49):
- APQ12 (Apq12p): null, classical genetics, defective in bulk autophagy based on vacuolar delivery of GFP-Atg8 after rapamycin-induced starvatio PMID:32690699
- ATG1 (serine/threonine protein kinase ATG1): null, classical genetics, defective in bulk autophagy based on vacuolar delivery of GFP-Atg8 after rapamycin-induced starvatio PMID:32690699
- ATG10 (E2-like conjugating enzyme): null, classical genetics, defective in bulk autophagy based on vacuolar delivery of GFP-Atg8 after rapamycin-induced starvatio PMID:32690699
- ATG12 (Atg12p): null, classical genetics, defective in bulk autophagy based on vacuolar delivery of GFP-Atg8 after rapamycin-induced starvatio PMID:32690699
- ATG13 (serine/threonine protein kinase regulatory subunit ATG13): null, classical genetics, defective in bulk autophagy based on vacuolar delivery of GFP-Atg8 after rapamycin-induced starvatio PMID:32690699
- ATG14 (Atg14p): null, classical genetics, defective in bulk autophagy based on vacuolar delivery of GFP-Atg8 after rapamycin-induced starvatio PMID:32690699
- ATG15 (triglyceride lipase ATG15): null, classical genetics, defective in bulk autophagy based on vacuolar delivery of GFP-Atg8 after rapamycin-induced starvatio PMID:32690699
- ATG17 (protein kinase regulatory subunit ATG17): null, classical genetics, defective in bulk autophagy based on vacuolar delivery of GFP-Atg8 after rapamycin-induced starvatio PMID:32690699
- ATG18 (phosphoinositide binding protein ATG18): null, classical genetics, defective in bulk autophagy based on vacuolar delivery of GFP-Atg8 after rapamycin-induced starvatio PMID:32690699; null, classical genetics, impaired bulk microautophagy based on reduced processing of the vacuolar membrane protein GFP-Pho8 a PMID:41806572
- ATG2 (Atg2p): null, classical genetics, impaired bulk microautophagy based on reduced processing of the vacuolar membrane protein GFP-Pho8 a PMID:41806572
- ATG21 (Atg21p): null, classical genetics, impaired bulk microautophagy based on reduced processing of the vacuolar membrane protein GFP-Pho8 a PMID:41806572
- ATG3 (Atg3p): null, classical genetics, defective in bulk autophagy based on vacuolar delivery of GFP-Atg8 after rapamycin-induced starvatio PMID:32690699
- ATG38 (Atg38p): null, classical genetics, significant inhibition of autophagy in the presence of rapamycin PMID:24165940
- ATG4 (cysteine protease ATG4): null, classical genetics, defective in bulk autophagy based on vacuolar delivery of GFP-Atg8 after rapamycin-induced starvatio PMID:32690699
- ATG5 (Atg5p): null, classical genetics, defective in bulk autophagy based on vacuolar delivery of GFP-Atg8 after rapamycin-induced starvatio PMID:32690699
- ATG7 (Atg7p): null, classical genetics, defective in bulk autophagy based on vacuolar delivery of GFP-Atg8 after rapamycin-induced starvatio PMID:32690699
- ATG8 (ubiquitin-like protein ATG8): null, classical genetics, defective in bulk autophagy based on vacuolar delivery of GFP-Atg8 after rapamycin-induced starvatio PMID:32690699
- ATG9 (autophagy protein ATG9): null, classical genetics, defective in bulk autophagy based on vacuolar delivery of GFP-Atg8 after rapamycin-induced starvatio PMID:32690699
- CCZ1 (Ccz1p): null, classical genetics, defective in bulk autophagy based on vacuolar delivery of GFP-Atg8 after rapamycin-induced starvatio PMID:32690699
- CDC14 (phosphoprotein phosphatase CDC14): conditional, classical genetics, elevated temperature (37°C), autophagy defect based on GFP-Atg8p processing and Rosella assay PMID:29694832
- CHO2 (phosphatidylethanolamine N-methyltransferase): null, classical genetics, impaired rapamycin-induced bulk autophagy, based on reduced vacuolar delivery and cleavage of GFP-At PMID:36300838
- DID4 (ESCRT-III subunit protein DID4): null, classical genetics, defective in bulk autophagy based on vacuolar delivery of GFP-Atg8 after rapamycin-induced starvatio PMID:32690699
- HSV2 (phosphatidylinositol-3,5-bisphosphate binding protein HSV2): null, classical genetics, impaired bulk microautophagy based on reduced degradation of the vacuolar membrane protein GFP-Pho8  PMID:41806572; reduction of function, classical genetics, impaired bulk microautophagy based on reduced processing of the vacuolar membrane protein GFP-Pho8 a PMID:41806572
- OPI3 (bifunctional phosphatidyl-N-methylethanolamine N-methyltransferase/phosphatidyl-N-dimethylethanolamine N-methyltransferase): null, classical genetics, impaired rapamycin-induced bulk autophagy, based on reduced vacuolar delivery and cleavage of GFP-At PMID:36300838
- PEP4 (proteinase A): null, classical genetics, defective in bulk autophagy based on vacuolar delivery of GFP-Atg8 after rapamycin-induced starvatio PMID:32690699
- PLC1 (phosphatidylinositol phospholipase C): null, classical genetics, defective in bulk autophagy based on vacuolar delivery of GFP-Atg8 after rapamycin-induced starvatio PMID:32690699
- PPZ1 (salt homeostasis regulator): null, classical genetics, defective in bulk autophagy based on vacuolar delivery of GFP-Atg8 after rapamycin-induced starvatio PMID:32690699
- RIM15 (protein kinase RIM15): null, classical genetics, defective in bulk autophagy based on vacuolar delivery of GFP-Atg8 after rapamycin-induced starvatio PMID:32690699
- SCS2 (phosphatidylinositol-binding protein SCS2): null, classical genetics, impaired bulk microautophagic degradation of vacuolar membrane proteins, such as GFP-Pho8, after TOR PMID:39232457
- SCS22 (phospholipid metabolism-regulating protein SCS22): null, classical genetics, impaired bulk microautophagic degradation of vacuolar membrane proteins, such as GFP-Pho8, after TOR PMID:39232457
- SHP1 (protein phosphatase regulator SHP1): null, classical genetics, defective in bulk autophagy based on vacuolar delivery of GFP-Atg8 after rapamycin-induced starvatio PMID:32690699
- SLM4 (Slm4p): null, classical genetics, defective in bulk autophagy based on vacuolar delivery of GFP-Atg8 after rapamycin-induced starvatio PMID:32690699
- SPE1 (ornithine decarboxylase SPE1): null, classical genetics, reduced autophagy after rapamycin-induced starvation; partly rescued by spermidine supplementation PMID:39117797
- SST2 (GTPase-activating protein SST2): null, classical genetics, defective in bulk autophagy based on vacuolar delivery of GFP-Atg8 after rapamycin-induced starvatio PMID:32690699
- STE20 (mitogen-activated protein kinase kinase kinase kinase STE20): null, classical genetics, defective in bulk autophagy based on vacuolar delivery of GFP-Atg8 after rapamycin-induced starvatio PMID:32690699
- TRS85 (Trs85p): null, classical genetics, defective in bulk autophagy based on vacuolar delivery of GFP-Atg8 after rapamycin-induced starvatio PMID:32690699
- VAM10 (Vam10p): null, classical genetics, defective in bulk autophagy based on vacuolar delivery of GFP-Atg8 after rapamycin-induced starvatio PMID:32690699
- VAM3 (SNAP receptor VAM3): null, classical genetics, defective in bulk autophagy based on vacuolar delivery of GFP-Atg8 after rapamycin-induced starvatio PMID:32690699
- VAM7 (Vam7p): null, classical genetics, defective in bulk autophagy based on vacuolar delivery of GFP-Atg8 after rapamycin-induced starvatio PMID:32690699
- VPS16 (tethering complex subunit VPS16): null, classical genetics, defective in bulk autophagy based on vacuolar delivery of GFP-Atg8 after rapamycin-induced starvatio PMID:32690699
- VPS30 (beclin 1): null, classical genetics, defective in bulk autophagy based on vacuolar delivery of GFP-Atg8 after rapamycin-induced starvatio PMID:32690699
- VPS34 (phosphatidylinositol 3-kinase VPS34): null, classical genetics, defective in bulk autophagy based on vacuolar delivery of GFP-Atg8 after rapamycin-induced starvatio PMID:32690699
- VPS35 (retromer subunit VPS35): null, classical genetics, defective in bulk autophagy based on vacuolar delivery of GFP-Atg8 after rapamycin-induced starvatio PMID:32690699
- VPS4 (AAA family ATPase VPS4): null, classical genetics, defective in bulk autophagy based on vacuolar delivery of GFP-Atg8 after rapamycin-induced starvatio PMID:32690699
- VPS5 (sorting nexin 1): null, classical genetics, defective in bulk autophagy based on vacuolar delivery of GFP-Atg8 after rapamycin-induced starvatio PMID:32690699
- VPS8 (CORVET complex membrane-binding subunit VPS8): null, classical genetics, defective in bulk autophagy based on vacuolar delivery of GFP-Atg8 after rapamycin-induced starvatio PMID:32690699
- YPT6 (Rab family GTPase YPT6): null, classical genetics, defective in bulk autophagy based on vacuolar delivery of GFP-Atg8 after rapamycin-induced starvatio PMID:32690699
- YPT7 (Rab family GTPase YPT7): null, classical genetics, defective in bulk autophagy based on vacuolar delivery of GFP-Atg8 after rapamycin-induced starvatio PMID:32690699
- ZUO1 (zuotin): null, classical genetics, defective in bulk autophagy relative to wt based on a reduction in vacuolar transport and degradatio PMID:37984430

Phenotype: autophagy: decreased (sirolimus)
Parent terms: is a autophagy: decreased
